TTLL4 (Homo sapiens): relations recorded in curated interaction databases

TTLL4 interacts with AGTPBP1 (IntAct/BioGRID) [PMID 28514442, 33961781]; AHSP (BioGRID) [PMID 33961781]; ANK3 (BioGRID) [PMID 33961781]; ANKRD28 (BioGRID) [PMID 33961781]; ATG16L1 (BioGRID) [PMID 29634390]; BRD7 (BioGRID) [PMID 30940648]; EGLN3 (BioGRID) [PMID 26972000]; FTL (BioGRID) [PMID 33961781]; LZTS2 (IntAct/BioGRID) [PMID 26186194, 28514442, 33961781]; MAPK8IP1 (IntAct/BioGRID) [PMID 28514442, 33961781]; MAPK8IP2 (BioGRID) [PMID 33961781]; NXF1 (BioGRID) [PMID 22658674]; PCM1 (IntAct/BioGRID) [PMID 26638075, 33961781]; PIPSL (BioGRID) [PMID 33961781]; PSME3 (BioGRID) [PMID 35271311]; RET (BioGRID) [PMID 26638075, 33961781]; RIGI (BioGRID) [PMID 32513696]; TIMM10B (BioGRID) [PMID 33961781]; TOP3B (BioGRID) [PMID 35748872]; VIRMA (BioGRID) [PMID 29507755]; VTN (IntAct/BioGRID) [PMID 28514442]; XPO1 (BioGRID) [PMID 26673895].